Organism: Homo sapiens
Source: Enrichr library Rare Diseases AutoRIF ARCHS4 Predictions
Set type: genes associated with a disease
Resource: https://amp.pharm.mssm.edu/geneshot/

Genes (200):
CABIN1, ZHX3, SLC4A2, ZNF865, AFF4, GPX3, RUSF1, NAGLU, IRF2BP1, ATXN2L, NFIC, FOSL2, NEO1, H6PD, ATN1, MLLT1, RERE, POR, POLR2A, LRP10, PPP1R10, WDR81, ITPKC, TMEM129, ZSWIM8,
ATOH8, ANAPC2, DNM2, HEG1, INPP5J, MINK1, PLXNB2, SDF4, SKI, MAPKAPK2, SNX33, CHERP, ARHGEF17, TBC1D2B, SASH1, MATN2, TBX3, GTF3C1, HIRA, SMOC2, UBR4, SLC25A29, SLC26A7, SPSB1, KCNQ1,
ZMIZ1, PPP1R12C, MTMR3, XAB2, INTS1, GRAMD1A, NUCB1, NCOR2, ARHGEF10L, AKT2, TMEM127, SELENON, TMEM63B, BAZ2A, ARHGAP35, INPPL1, TAOK2, NOTCH2, PAX8, CSRNP1, PCNX3, C1R, AMBRA1, FURIN, DVL3,
KCNJ16, ISLR, FBRSL1, USP19, KMT2B, MED25, FOXE1, TSHR, POFUT2, CRAMP1, TMEM184B, TNS3, ATF3, KDM6B, DIO1, FOSB, LRP1, ACIN1, MAPKBP1, MVP, NUMA1, CIC, GAA, ANKRD52, EP300,
C4B, PLPP3, SRF, PLXNB1, C16orf89, TPO, CLPTM1, MCM3AP, NDST1, ABL1, ACVR1B, ARHGEF11, MXD4, CREBBP, CUX1, SLIT3, BRPF3, MGAT1, PHRF1, PLEKHM2, COL9A3, CTDSP2, STRN4, VASN, EPAS1,
GAK, PPARD, SLC5A5, PRRC2B, TMEM259, SRRM2, NCKAP5L, PTPN23, SLC9A1, SORBS3, ZNF592, FBRS, SUPT6H, DOT1L, SMG6, TRIM8, WDTC1, ZCCHC14, EPHX1, BRD2, RPTOR, PRR12, TG, TSC2, ZNF316,
GBF1, SLC38A10, SLC26A4, RRBP1, MGRN1, CNOT3, ZC3H7B, CNOT12, SRCAP, NECTIN2, CD81, SEC16A, SCAF1, SAMD4B, REXO1, RAI1, AP3D1, PHF2, JUND, PRRC2A, TMT1A, CDC42BPB, RP11-958N24.1, LTBP3, SBF1,
TFE3, GPR107, EP400, KDM5C, IYD, TOB2, SLC12A4, SETD1A, LAMB2, ERF, TRIOBP, FGFRL1, TRRAP, TBC1D9B, CTNND1, UPF1, ARHGEF40, PPP6R2, C1S, HCFC1, TNRC18, CTD-2182N23.1, C4A, DENND2B, PKD1P1

Gene list: Thyroid agenesis
